# O-acetyltransferase activity (GO:0016413)

Organism: Saccharomyces cerevisiae
Source: YeastEnrichr library GO Molecular Function 2018
Set type: genes annotated to a Gene Ontology molecular function

Genes (12):
- YAT2 (carnitine O-acetyltransferase YAT2)
- EHT1 (medium-chain fatty acid ethyl ester synthase/esterase)
- AYT1 (acetyltransferase)
- GPT2 (bifunctional glycerol-3-phosphate/glycerone-phosphate O-acyltransferase GPT2)
- MET2 (homoserine O-acetyltransferase)
- EEB1 (medium-chain fatty acid ethyl ester synthase/esterase)
- CAT2 (carnitine O-acetyltransferase CAT2)
- ATF2 (alcohol O-acetyltransferase)
- YJL218W (acetyltransferase)
- SCT1 (bifunctional glycerol-3-phosphate/glycerone-phosphate O-acyltransferase SCT1)
- ATF1 (alcohol O-acetyltransferase)
- YAT1 (carnitine O-acetyltransferase YAT1)
